Organism: Homo sapiens
Source: Enrichr library Rare Diseases GeneRIF ARCHS4 Predictions
Set type: genes associated with a disease
Resource: https://www.ncbi.nlm.nih.gov/gene/about-generif

Genes (200):
ACTN1, ACVRL1, ADAMTS2, ADD1, ADGRA2, ADGRE5, ANTXR2, ANXA11, ANXA6, ARAP1, ARHGAP31, ARHGEF17, ARHGEF2, ATP2B4, BCL6, CALCOCO1, CALD1, CAPN2, CAPZB, CAST, CAV1, CAVIN1, CCDC80, CD151, CD248,
CD81, CD93, CDC50A, CHPF2, CKAP4, CLIC4, COL12A1, COL16A1, COL1A1, COL4A2, COL5A1, COL6A1, COL6A2, COL6A3, COPZ2, CRIM1, CSRP1, CTDSP2, CYBRD1, DDR2, DENND5A, DKK3, DNASE1L1, ECE1, EFEMP2,
EHBP1L1, EHD2, ELF4, EMILIN1, EMP1, ENG, EPAS1, EVC, EXT1, FBN1, FLII, FLNA, FN1, FOSL2, FRMD6, FSTL1, FURIN, GALNT10, GAS6, GNAI2, GNS, H6PD, HEG1, HIPK3, HSPG2,
HTRA1, IGF2R, IGFBP7, IL13RA1, IL17RA, IL6ST, IRAG1, ISY1-RAB43, ITGB1, ITGBL1, ITM2B, JCAD, KANK2, KIF13A, KIF1C, KIRREL1, KLF9, LAMA4, LAMB2, LAMC1, LAMP1, LASP1, LATS2, LGALS1, LMNA,
LMO7, LOX, LOXL2, LPAR1, LRP1, LRP10, LRRC32, LTBP2, MAN2B2, MAP3K3, MAP4, MAP7D1, MAPKAPK2, MCL1, MGAT1, MICAL2, MMP14, MMP2, MPRIP, MRC2, MVP, MXRA8, MYH9, MYL9, MYO1C,
MYO9B, MYOF, NACC2, NDST1, NEK7, NFE2L1, NIBAN2, NOTCH2, NUCB1, OGFRL1, OPTN, PALM2AKAP2, PARVA, PDCD1LG2, PDGFRB, PECAM1, PHC2, PICALM, PLEKHM2, PLEKHO2, PLXND1, PNPLA6, PPARD, PPP1R18, PRKACA,
PRRX1, PXDC1, PXDN, PXN, RAB11FIP5, RCN3, RHOQ, RPS6KA2, RRAS, RXRA, SAMD4A, SASH1, SBNO2, SEC24D, SETD7, SH3BP5L, SH3PXD2A, SIRPA, SKI, SLC12A4, SNX18, SPARC, STAT6, SUN2, TAGLN,
TBC1D2B, TFE3, TGFB1, TGFBR2, TGOLN2, TIMP2, TLN1, TLR4, TMBIM1, TMEM127, TNFRSF1A, TNS1, TPM2, TPM4, TRAM2, TRIM8, TUBB6, VASP, WDR1, WDTC1, ZBTB4, ZBTB47, ZCCHC24, ZDHHC5, ZYX

Gene list: Dysferlinopathy
